cornea
Mus musculus, Enrichr library Mouse Gene Atlas

Set type: genes expressed above or below average in a tissue or tissue sample
Resource: http://biogps.org/downloads/

Genes (427):
Duox1, Sptbn2, Actr1a, Ntf3, D8Ertd503e, Pfpl, Fam135a, Tmprss11f, Med12l, Lipm, Aqp5, Egln3, 1520401O13Rik, Stx19, 5330411J11Rik, Fgfr4, Mreg, Tgfbi, Tfap2a, Ces2f, Tead3, 5830440H09Rik, Igsf3, Ppl, Dennd2c,
Cdcp1, LOC100504497, Hspa1b, Map3k9, Zbtb7c, Gdf11, Tubb4b, Kcnh3, S100a16, Tlr5, Foxq1, H60c, Nr2f6, 4930453N24Rik, Lrig1, Tmem116, Plekhh3, Abcf3, Rab40c, Aagab, 1810012K16Rik, Krtap12-1, E230006M18Rik, Phactr4, Krt78,
4930413F20Rik, Notch3, Paqr5, 4933408K01Rik, Gpha2, Trem2, Gfpt1, Sytl1, Il17re, Sox21, Homer2, Cpd, Dsc2, Tfap2e, Syt8, 4930487N04Rik, Xlr4c, Nek3, Mesp2, Plet1, Smarcd2, Sox5, Mthfd2l, Syap1, Reep3, Gm1549,
Ankrd17, Sh3yl1, E130317F20Rik, 9530025H10Rik, Trex2, Phtf2, St6galnac1, 2810047J09Rik, Timd5, Ltb4r2, Glt8d1, S100a3, Crk, Slitrk2, Ppp1r14b, Myl12b, Tmprss11e, Ldlrap1, BC064078, Upk3bl, Txndc17, D6Ertd474e, Zfp772, Tas1r2, 5830431M20Rik,
Nectin1, Bcas1, Nfe2l3, Mbp, Tjp2, Psmb1, Ttc22, Vamp3, Pard6g, Mdrl, Ripply3, Acer3, Sdc1, Plekhg1, Cenpo, 5430421F17Rik, Kif26a, Ryk, 2900024I21Rik, 4930447A16Rik, Klf4, Rora, Slc16a12, Dpp3, Nr2c1,
Rasgrf1, Bnc1, Ly6g6c, Klf5, Zdhhc5, Yap1, Plagl1, Krt80, Stk35, 2410022M11Rik, Ccdc120, Lmo7, Cers3, Tns4, Gpr87, Dlx4, Glb1l, Mpp7, Tbcc, Tbc1d10a, 2810457G06Rik, 5830445D09Rik, Nectin4, Tcf20, Glt28d2,
4921504P05Rik, Klk12, Naaladl2, Trp63, Jag2, Esyt3, Scel, 4921518B13Rik, Cldnd1, Arhgef37, Vangl1, Wnt9a, F8a, Prss22, Trim71, Mal2, Pigh, Piga, Krt12, Wwc1, D530031A16Rik, Klc3, 3222401L13Rik, Sphk2, Sel1l2,
Hexim1, Bad, Zfp316, Klrg2, Pthlh, Gsto1, Kif13a, Fam184b, D4Ertd264e, Tmprss4, Slurp1, Apol7a, Erich6b, Adh7, Mfap3l, Ablim1, Ppm1a, Emx2os, Wdr95, 4931409D07Rik, Urah, C030015A19Rik, Dnajc21, Ifi202b, 4930551I15Rik,
2410003L11Rik, Crybg2, Upk1b, Thsd7b, 4933431I19Rik, Bik, St8sia6, Rhod, Ttc5, Mkrn1, Adgrf1, Tmem125, Ankrd29, 2900026A02Rik, Prickle3, Sypl2, Glra4, AI661453, Epn3, Mal, Tprg1, Adh6b, Lypd2, Dock1, 9030625N01Rik,
Tgm2, Zfp593os, Chst5, B3gat1, Galnt3, C79123, Calml3, Zfp974, 3110035C09Rik, Mm2pr, Wnt4, Tkt, Cysrt1, Ppp1r13l, Foxk2, Lypd3, Phactr1, 1700012I11Rik, Sp6, Serpinb5, Pbp2, Rbm15b, Rab3c, Mapkap1, Vmn1r58,
Katnip, Vps35l, Hlf, Prkci, Rbm42, Cwh43, Sorl1, Zfp93, Serpinb11, 4933431C10Rik, Lrrc8e, Liph, Zbtb7a, Actr1b, Macc1, 4933407I18Rik, Thap4, D13Ertd297e, Pcdh1, Dnah8, Gsta2, Ppifos, 5830437K03Rik, Alx3, Mxra7,
Pard3, Brd3, Phf19, Wnt7a, 4931412I15Rik, Zfp618, GM3388, Gm14137, Trim29, Marchf9, AA986860, Slc28a3, Pcca, Chac1, Jup, Krt6b, Polr2f, Plekhm1, Mpzl3, Krt5, Qtgal, Mpzl2, B930036G03Rik, Ovol1, Tcf7l1,
D930048N14Rik, Zfp46, Plek2, Asprv1, Rapgefl1, Ptgr1, Nhsl1, Scfd1, Spry2, Hook3, Gyg1, Wnt3a, Pax6os1, Sulf1, Kif13b, Slc6a21, Ehf, Gsta4, Ranbp3, Irf6, 1600014C10Rik, Tm9sf2, 1810021M19Rik, Frem2, Dmrta2,
Ppp2r5c, 4933440J02Rik, Zfp467, D7Wsu130e, 4921504P13Rik, Slc19a2, Tia1, Rab14, Pigx, Slc25a48, Plekha7, Pyroxd1, A830005F24Rik, Hspa1a, Krt13, E130308A19Rik, Slc39a8, Capn15, Sack1h, Clip4, Fzd10os, Hes1, Hsf2bp, Tmie, Krt6a,
Bhlhe23, Terf2, Ephx3, Enpp3, Fcsk, Aldh3b2, Rdh16, Cd109, Esrp2, Bnipl, Gm10401, Clec2g, 2310075M01Rik, LOC100502687, Fzd6, C79407, 4933400F21Rik, GM9817, Pax6, Pigv, Pigc, Sh3rf1, Muc4, Coa4, 2900078I11Rik,
Tmprss11g, Rreb1, Rassf9, 4930503B20Rik, Rnf152, Bmal2, D030051J21Rik, Tmprss11d, BC037032, Eps8l1, Gsc, Twsg1, Rp1, Col17a1, Lce3a, 9430064I24Rik, Anxa8, Hebp2, Ccdc51, Pard6b, Mab21l4, Chst9, Muc20, Rnf39, Ripk4,
Lrrc8b, Tmprss11a, Egfr, Cblc, Ptpn13, Evpl, Dsp, 3110047M12Rik, Pwwp2b, Nsun6, C630004L07Rik, Epgn, LOC100504740, Gdpd3, N4bp3, 4930502M04Rik, Chmp4c, Zfp750, Ifit1bl1, Cnksr3, Retreg3, Ddr1, Usp6nl, Kera, Aldh3a1,
Lratd1
